intronic transcription regulatory region sequence-specific DNA binding
Gallus gallus, Gene Ontology annotations

Binding to an intronic DNA sequence that regulates the transcription of the transcript it is contained within.

Identifier: GO:0001161
Parent terms: is a transcription cis-regulatory region binding
Child terms with annotated genes: RNA polymerase II intronic transcription regulatory region sequence-specific DNA binding (6)
Aspect: molecular function
Evidence codes: IEA electronic annotation

Genes annotated directly (2):
- BCL6 (BCL6 transcription repressor): enables, IEA
- GRHL2 (grainyhead like transcription factor 2): enables, IEA

Further genes annotated to more specific terms (6):
HSF1 HSF2 NCOA2 RXRA SMYD3 VAX1
